Organism: Danio rerio
Source: Gene Ontology annotations
Aspect: cellular component
Evidence codes: IBA biological aspect of ancestor

Genes annotated directly (1):
- spag16 (sperm associated antigen 16): is active in, IBA

GO term: axonemal central apparatus
Part of the 9+2 axoneme, that occurs in most motile cilia, consisting of the pair of two single central microtubules and their associated structures which include the central pair projections, the central pair bridges linking the two tubules, and the central pair caps which are attached to the distal or plus ends of the microtubules.
Identifier: GO:1990716
Parent terms: is a cellular anatomical structure; part of axoneme
